Organism: Homo sapiens
Source: Rat Genome Database disease ontology annotations
Evidence codes: IAGP association of genotype and phenotype

Genes annotated directly (5):
- DNAH11 (dynein axonemal heavy chain 11): IAGP from ClinVar PMID:24033266
- DYNLT2B (dynein light chain Tctex-type 2B): IAGP from ClinVar PMID:25741868
- KMT2D (lysine methyltransferase 2D): IAGP from ClinVar PMID:28492532
- RPSA (ribosomal protein SA): IAGP from ClinVar; IAGP from OMIM; IAGP from ClinVar PMID:17576681; 3 more
- SLC35A2 (solute carrier family 35 member A2): IAGP from ClinVar

Disease: Splenic Hypoplasia
Identifier: DOID:9003735
Synonyms: Asplenia; Familial Asplenia; FAMILIAL ISOLATED CONGENITAL ASPLENIA; ICAS; Isolated Congenital Asplenia; Isolated Congenital Hyposplenia
Parent terms: is a primary immunodeficiency disease
